GGUGCUA
Mus musculus, miEAA, miRBase Seed family mature

microRNAs (2):
mmu-miR-3070-2-3p mmu-miR-3070-3p
